Relations of Homo sapiens USH1C in curated interaction databases, through Pathway Commons

USH1C interacts with ADGRV1 (IntAct) [PMID 16301216]; ANKS4B (IntAct/BioGRID/HPRD) [PMID 15461667, 32296183, 33961781]; CDH23 (IntAct/DIP/BioGRID/HPRD) [PMID 12407180, 12485990, 19297620]; CDHR2 (IntAct) [PMID 24725409]; CDHR5 (IntAct) [PMID 24725409]; COPS8 (IntAct/BioGRID) [PMID 27173435]; CTNNAL1 (IntAct/BioGRID) [PMID 25416956]; ENKD1 (IntAct/BioGRID) [PMID 32296183]; FBXO7 (BioGRID) [PMID 27503909]; GPS1 (IntAct/BioGRID) [PMID 27173435]; H2BC9 (IntAct/BioGRID) [PMID 30021884]; H3-4 (IntAct/BioGRID) [PMID 30021884]; LTV1 (IntAct/BioGRID) [PMID 27173435]; MARS1 (IntAct/BioGRID) [PMID 30021884]; MIPOL1 (IntAct/BioGRID) [PMID 25416956]; MYO7A (BioGRID/HPRD) [PMID 12485990]; MYO7B (IntAct) [PMID 24725409]; NHERF2 (IntAct/BioGRID) [PMID 27173435]; PCDHB12 (IntAct/BioGRID) [PMID 32296183]; PRKAA2 (IntAct/BioGRID) [PMID 32296183]; QKI (IntAct/BioGRID/HPRD) [PMID 16713569]; RAC1 (IntAct/BioGRID) [PMID 25416956]; SAAL1 (BioGRID) [PMID 22939629]; SKIC8 (BioGRID) [PMID 22939629]; SLC4A7 (IntAct) [PMID 16301216].
USH1C interacts with TUBA3C (IntAct/BioGRID) [PMID 27173435]; TUBA3D (IntAct) [PMID 27173435]; TUBB1 (IntAct/BioGRID) [PMID 27173435]; UBA1 (BioGRID) [PMID 22939629]; USH1G (IntAct/DIP/BioGRID/HPRD) [PMID 12588794, 20142502, 25502805, 26264872, 27173435, 28514442 and 4 more]; USH2A (IntAct) [PMID 16301216]; USHBP1 (IntAct/BioGRID/HPRD) [PMID 11311560]; USP46 (IntAct/BioGRID) [PMID 27173435]; WDR20 (IntAct/BioGRID) [PMID 27173435]; WDR48 (IntAct/BioGRID) [PMID 27173435].
USH1C is in a complex with CDH23 (CORUM) [PMID 19297620]; USH1G (CORUM) [PMID 20142502].